Gene set: DNA-dependent ATPase activity (GO:0008094)
Species: Caenorhabditis elegans
Database: WormEnrichr library GO Molecular Function AutoRIF Predicted zscore
Set type: genes predicted for the term from their co-expression with genes already linked to it

Genes (200):
adpr-1, agef-1, alkb-8, ama-1, apc-17, arid-1, athp-1, atl-1, atm-1, attf-3, B0511.12, bltp-2, btf-1, C09D4.4, C10G11.6, C32D5.10, cand-1, chc-1, cip-2A, citk-2, clk-2, cmtr-1, cnk-1, cogc-1, cpsf-1,
D1044.6, daf-2, dcaf-1, depd-5, dgk-4, dhc-1, dhhc-8, dip-2, dna-2, dock-11, dog-1, duo-1, ecps-1, eel-1, efa-6, F25G6.9, F41H10.3, F45F2.10, F54B3.1, F55F10.1, fhip-1, fnip-2, gcn-2, gex-3, gld-4,
gsox-1, hcp-1, hecd-1, him-1, hpo-11, hpo-27, hrde-1, hrpu-1, hum-2, inpp-4B, ints-1, ints-2, K12D12.5, kin-4, klp-19, larp-1, lat-1, let-363, let-711, let-716, let-765, lex-1, lin-13, lin-36, lin-49,
lpd-3, lst-6, luc-7L3, M03C11.3, M04F3.5, maco-1, magu-1, marc-6, mask-1, mel-28, mep-1, met-2, mig-38, mrck-1, msh-6, mtm-10, mut-7, nefr-1, nhl-2, nmy-2, npp-10, npp-12, npp-14, npp-21, npp-3,
npp-6, npp-7, npp-9, nte-1, pad-1, par-3, par-4, phka-1, phkb-1, picd-1, pifk-1A, pis-1, plx-1, pod-1, pole-1, ppm-1.D, pqn-20, pqn-87, prp-8, psme-4, ptc-1, R06F6.8, R119.1, rbc-2, rbm-26,
rde-1, rde-12, reps-1, rga-4, rig-4, rike-1, rin-1, rme-8, rod-1, rrf-3, sas-1, sax-7, scc-2, scc-3, scpr-1, sel-2, sep-1, set-16, sin-3, slmp-1, smc-3, smc-4, smc-6, smgl-1, snf-6,
snrp-200, ssl-1, sumv-1, T19B4.5, T24B8.7, taf-6.2, tat-3, tbc-9, tbcd-1, tcer-1, tftc-1, tmem-131, top-2, top-3B, tra-2, trr-1, ttc-7, uba-2, ubr-1, ubr-4, ubr-5, ubxn-3, unc-40, unc-71, vab-1,
vbh-1, vps-11, vps-13D, vps-15, vps-50, vps-8, wnk-1, wrn-1, xpd-1, Y35H6.3, Y41D4B.4, Y48G1C.8, Y50D7A.8, Y53F4B.9, Y56A3A.16, Y59A8B.21, Y71G12B.13, Y75B8A.13, Y79H2A.3, zfr-1, ZK688.5, znfx-1, ztf-20, zyg-8, zyg-9
